Organism: Candida tropicalis MYA-3404
Source: Gene Ontology annotations
Aspect: biological process
Evidence codes: IEA electronic annotation

Genes annotated directly: acts upstream of or within, IEA (6):
CTRG_02341 CTRG_03893 UBI4 CTRG_05612 UBI3 CTRG_05101

Further genes annotated to more specific terms (2):
- BRE1 (E3 ubiquitin-protein ligase)
- RAD6 (E2 ubiquitin-conjugating protein)

GO term: protein ubiquitination
The process in which one or more ubiquitin groups are added to a protein.
Identifier: GO:0016567
Synonyms: protein ubiquitinylation; protein ubiquitylation
Parent terms: is a protein modification by small protein conjugation
Child terms with annotated genes: protein monoubiquitination (2)
